Organism: Homo sapiens
Source: Orphanet rare diseases and associated genes

Associated genes (1):
- FLNA (filamin A): disease-causing germline mutation(s) (gain of function), PMID:20301567

Disease: Otopalatodigital syndrome type 1
A disorder that is the mildest form of otopalatodigital syndrome spectrum disorder, and is characterized by a generalized skeletal dysplasia, mild intellectual disability, conductive hearing loss, and typical facial anomalies.
Identifier: ORPHA:90650
Parent terms: is a Otopalatodigital syndrome spectrum disorder; is a Branchial arch or oral-acral syndrome; is a Malformation syndrome with odontal and/or periodontal component; is a Syndrome or malformation associated with head and neck malformations; is a Multiple congenital anomalies/dysmorphic syndrome-intellectual disability; is a Rare syndromic genetic deafness; is a Genetic multiple congenital anomalies/dysmorphic syndrome-intellectual disability; is a Genetic branchial arch or oral-acral syndrome; is a Genetic syndrome or malformation associated with head and neck malformations
